Gene list: Prostate_gland (part 6 of 6)
Species: Homo sapiens
Database: Enrichr library Jensen TISSUES
Set type: genes or proteins expressed in a tissue or cell type
Resource: http://tissues.jensenlab.org/

Genes, continued:
PLBD1, COG8, SELP, ARL10, SYT12, TMEM139, RAB22A, ZNF223, POLR2H, INPPL1, ANGPTL2, TSC22D2, KIF15, TBCC, SIRAL2, SP100, SPTBN5, PAFAH1B2, FAM187B, KAZALD1, PLD2, DOCK8, UPRT, PTN, LOC100288332,
EIF2B5, RNF214, BBS5, POU2F2, EMX1, RBM8A, SDF2L1, LL0XNC01-19D8, APEX1, RASEF, FAM13B, TAFA1, REXO2, ENTREP3, DYNLT3, HNRNPR, ZNF714, ATP1A2, KCNK9, SNX33, SCP2D1, AHI1, ITM2B, RSL1D1, CYB561D2,
RBP2, BHLHE41, AREL1, F8A3, LILRB3, PARL, ACSL3, D6REZ9, TM4SF1, GRHL2, PRMT1, CALN1, TMEM242, RAB40C, CACNA2D4, ZNF347, CXCL9, SERPINA5, HBEGF, MEST, TACC2, TBC1D3C, CXCR1, FCF1, ZIC3,
APBB1, ATP2C2, ASNSD1, HS6ST1, ADNP2, NCK2, GAA, SPINK5, SPCS2, NDUFV2, TECPR2, PRDX1, ZNF20, EFTUD2, ACE, ST6GAL1, PEX39, ECH1, EDDM3A, ARL13A, DLX3, JMJD8, COPB2, PUS10, PAICS,
IDH1, KRT38, DDX60L, MAST1, INCA1, SLC38A2, CERT1, ATP5MG, BOLA3, RABL3, TSKS, TNFRSF17, MUC12, RWDD3, SERINC1, DAPK3, UBA2, ABHD3, CLCN6, PHF7, MMUT, MYOM1, FGF9, CD247, SLC35G2,
PAK3, HLA-DQB1, CAVIN3, CACNG3, FARP2, RIC1, SLC26A2, EPHX4, NUDT6, SACM1L, OLFM1, CNTN5, PRDM8, PODXL, SNRPA, SPOP, SLC14A2, SRP54, LRRC55, CD27, MAP3K8, SAXO5, LINC01555, SWSAP1, C1orf198,
LGALS8, MYPN, DGCR2, PDCL3, CCDC59, BFAR, GIT1, SLC25A46, ADAD2, THAP4, EXTL3, ALS2, DEFA1B, FBXW7, TMEM258, ABRACL, CFAP119, LRRC43, POLR2E, ANKFY1, CHST15, MAPK8IP3, USP49, JAM2, RLIG1,
RAB11FIP3, GINS2, HSPA12B, ZNRF1, RND3, QPCTL, MARCHF9, AIFM3, TMEM67, CRABP1, HTR2B, CLEC3A, NDN, RAB8A, EFEMP1, ATG5, PTS, GOPC, MTMR4, KIAA0319L, SPATA7, FAM124A, PLCD3, ADAMTSL3, ZRSR2,
KMT2E, DLAT, ANKRD30B, PRPS2, PGM2, ENHO, ADAMTS9, ENOX2, CPA2, ZNF669, UPF3A, RSF1, IRX1, PADI4, SNAPC1, ABRAXAS2, DENND1B, RHEB, TGS1, HACD1, TRIM33, C1QTNF12, FURIN, YPEL4, IFI44,
SPIC, YIF1B, AFF4, GPLD1, MTHFSD, STAM2, CMIP, RNF145, SVIP, FRMPD1, RCE1, OR6P1, UBE2F, STK32C, VASH1, SHC2, ZMYND10, GNG11, ZNF781, IFI27L2, NEK4, JHY, FAAP20, SENP3, RNF185,
ANKRD39, KASH5, HOXA1, KDM2B, CFAP70, GJB2, TRO, ATP6V1G1, SCYL2, CHORDC1, ZNF875, TPH1, SMG6, TRAPPC12, PDLIM3, FAM209A, KLF12, PFDN2, EPHA6, TRIM7, STARD6, MDGA2, ACTA1, HNRNPD, CDK20,
FRAT2, SKA2, ARHGAP15, COX7A2, AASS, RAB7A, GNB1, SWI5, CYP2A13, SLC25A6, ZBBX, KRTCAP3, RSU1, ZNF619, ECE1, DGKA, WDR20, SLF1, COBLL1, NOXA1, KCMF1, CREBRF, PPP4R1, GPER1, GON7,
PLPBP, KCNS3, EAPP, DAG1, CDH10, GATC, WDR62, HPS4, LENG1, PTK6, DNAJB9, ATP9B, PTPMT1, PTGER4, KYAT1, LIG4, TMC2, TMCO1, STAT3, VSIG4, TSC2, CCS, STEEP1, NDUFAF7, KNSTRN,
HMGN5, GDF5, NKTR, CST7, DHX32, AQP1, SLC37A1, BLK, NMS, CENPM, SPANXN4, MOGAT2, CTNND1, TBC1D12, C8orf44, MYL2, GMPR2, RTN4RL1, MRPS18B, DHX15, ARF3, DNAI3, RNASE7, PARS2, WDHD1,
KLRG2, HCLS1, COX5A, LRPPRC, CPNE5, RPL34, CDC50B, GABPB1, CT62, TOP3A, RNF17, HERPUD1, STRN, VAMP7, ADORA2A, TBK1, PIGH, PPP6R3, TMEM109, ZNF683, C19orf44, TGOLN2, SLC33A1, G6PC3, NBPF12,
MRPL28, LIAT1, BRD8, CCNH, POM121L2, B4GALT7, PPP4R1L, ERICH1, SMIM11, A8MUH5, ISYNA1, NXPH3, TH, PHLDA1, CYB5R4, HDGFL3, GULP1, CORO2A, TUBB2B, TP63, ENTPD5, SPACA9, ATP13A1, DEFA5, SOX5,
PEX5, ACYP1, GINS1, NCOR1, PTF1A, FKRP, GSTM5, GOLT1B, SRBD1, ARHGAP40, AKAP11, ADAMTS6, NFX1, PARD3B, NEXN, ZMYND8, KCNB2, ZNF491, SEMA4A, BHLHA15, DRAP1, NFXL1, NCKAP1L, C11orf65, AP3S1,
LYZL1, RAD21, TSPAN8, IFIT1, GLB1L3, FUBP1, MTCH2, CTNNAL1, CCNL1, FRG1BP, POLR2K, DHX36, TAB2, STK11IP, NDOR1, CDC37L1, TEKTL1, DHX34, ATP6V0C, ATXN7L2, R3HCC1L, ADAMTS1, FCMR, TMEM161B, GSTP1,
WWC1, CSRNP1, MEX3C, LIPA, PPM1L, UQCC6, TNFRSF12A, LZTS1, SPOPL, BNIP3L, SYT17, VPS18, CUBN, AHNAK, HS6ST3, POMGNT1, NPM3, TJP3, KRT2, ESF1, ARG1, CASP16P, SEC14L4, FAT1, ZNF69,
TRIM17, YWHAB, COPB1, DYNLT1, GRIK2, SLC39A3, TRIM66, ADGRE2, ZNF154, ZBED11, FAM168A, NPFFR1, DCAF17, ATP7A, REEP3, FOXS1, PAK6, PHTF1, EFHB, BABAM2, TBL3, STN1, EXOC8, RABIF, VN1R2,
CSF2RB, F8, C9J9V8, CCDC167, XPO1, ASAH2B, POTEH, FNDC9, GALNT3, POLR2G, ABCD4, ZNF852, ADGRV1, ZNF296, USP17L18, ACAP3, HMGN3, PTP4A1, IER3IP1, NYAP1, GJC1, LTV1, TGIF2, PCSK5, TAF13,
ZDHHC4, WDR83, TAOK2, MTX1, CDK13, LANCL2, RAB34, RPL27A, ADRA2C, FBXO30, PDGFC, CCDC144A, TNNT3, PNPLA5, CPLX3, SMPDL3B, PUS7L, NAP1L1, NUDT22, RORA, BAIAP2L1, DACT2, CMPK2, MYBPC1, INTS9,
TAF1B, NRK, SLC22A4, CKM, SPHK1, DOK4, SAA2, VCL, RHNO1, AK5, ERG28, SGMS1, TRAPPC14, ENTPD7, ITPRIPL2, ENPEP, AFF3, ABCD1, CLDN4, UBE2J2, MET, ACOT6, ANOS1, NUDCD1, UNC13C,
LSM7, SSX2B, EFHC1, ACTR2, TMEM35A, POU2AF3, TSLIG2, SIVA1, PKNOX1, ZNF581, TFEC, IGFBP4, ZFP82, GRB10, LYG2, PHAX, LPAR1, TEAD2, ITCH, ERCC1, DYM, ACTR8, PRSS48, GAL, ZNF138,
ATP5F1E, OVCH1, PRR15, USO1, GOLGA6B, RNF11, TAOK1, ENTPD3, CDH13, HEY1, VMA22, MAP7, EMB, RNPC3, BICRA, MYSM1, PSMC1, MT-CO3, PCSK2, PMP22, IQCF5, EP300, EIF3A, FH, CNDP2,
RAP2B, COX4I1, FCN2, RPUSD4, A4D1Z2, LMO7, DBH, AOAH, OVGP1, LARS1, TMC7, ZNF550, KIF17, ZNF473, OSER1, MAP3K15, HYKK, LEMD3, CCT2, PARM1, VMO1, PDE4D, SCNN1B, COA7, FCN1,
SMC5, PRMT8, ALOX15, ZNF558, MAPDA, PLAT, TRIM45, PLCXD2, SFXN3, NR1H3, IKZF3, FPGS, NR1D1, LDLRAD1, LXN, STK16, CFAP97, NADK2, BRCA2, XKRX, HNRNPA2B1, QTGAL, NFKBIB, LRRC45, SPATA17,
CCDC30, DCDC2C, MUSTN1, USP47, CENPF, RASAL3, C17orf75, ZNF219, AJAP1, CERS4, ATXN7, PES1, ZFAND6, EPHA3, SLC6A11, TPM2, MOS, NAA30, TAF3, KCNMB2, CSRNP3, KIT, GOLGA8Q, SCCPDH, PRKACG,
NACAD, ZNF84, ZNF395, NOAZFP, SETD6, GRK2, ZDHHC16, MAGI1, SYNJ1, TMEM234, STX11, PDZK1IP1, ERN2, SC5D, MYCT1, EEF1AKMT2, MKS1, RDH12, P2RX7, LRRC42, SIK2, C1QTNF4, FAIM2, ACTL9, PPEF1,
MTARC1, SNRPG, MCM5, TSPAN2, PSMD8, DNAJB11, NR4A3, RBAK, ACOT11, COPS4, DGLUCY, TCEAL7, SNX22, BCL2L14, FLT3LG, RRAGB, SPRY3, MCU, PRRG1, CHSY1, Q9H388, MROH9, SVOPL, NELFE, BPIFC,
HBA1, NBPF11, ANXA10, TLK2, RBM22, BAHCC1, ILRUN, POLD4, ARIH2, Q7Z2V2, TBC1D14, KCNA1, CEP162, DPY19L1, SPECC1, WDR19, PPIL2, RPL13A, NDUFAF2, GPR143, DUS2, PLA2G15, KIAA0753, UQCRC1, RABGGTB,
PLCB4, AGBL5, RHCG, STX1B, EFHD1, CTDP1, VWA3B, ZNF621, GARNL3, ARAF, MAP1LC3A, FBXL8, PSMG2, SEC16B, ARMC1, NCAM1, TIMM21, HACD2, NDUFA12, ITPK1, HLA-DPA1, VAPB, ABCC11, LRRC3, LCAT,
RANBP17, H2AC7, SVIL, RNF122, NKIRAS2, DNAJB2, LFNG, SHISA9, ATP1A3, ANKRD10, CYP3A7, PRPS1, SELENOI, MIR1-1HG, CBX4, VAT1, METTL18, REG1A, MRPL58, RGS7, MYB, SKAP1, KCTD2, XG, CNTRL,
IGF2BP1, RXFP3, ADH1A, SPATS2L, YLPM1, ACADS, H1-2, ELF4, NPAP1, GABRG3, SSU72, SLC41A1, ZNF665, SEC31B, GRID1, TMA7, NDUFV3, CDH1, OCRL, PTHLH, GADL1, MRTFB, FAM91A1, CHIC2, FAM24B,
HS1BP3, PLCE1, SLC25A35, TRIM32, ZBTB7C, IL27, SERTAD2, CUEDC2, LAMA2, ATXN2L, CTSG, MRPL48, ORM2, SFMBT1, CXXC5, PUDP, THAP11, CXCL16, ZSCAN21, SEPTIN10, PLXNB1, MEF2A, SPATC1L, CDYL, CPB1,
NUPR1, RSAD1, RASAL1, HELZ2, GOLGA5, VPS54, FGD6, RHOG, LRRC69, SLC18B1, ARHGAP45, FCGBP, PACSIN2, BLTP3B, MFSD1, GABRA4, HNRNPM, PRPSAP2, TTLL3, CANT1, ASB6, COX7A2L, ZNF445, HSPA4L, CBX5,
RAD51AP1, SLC22A17, MAIP1, NECTIN2, RNMT, CDC34, EHD1, MAP3K21, ELOVL3, STC2, CNBP, FZD10, ADH4, DUSP2, SLFN5, TERF1, MATCAP2, LOC729974, CFAP68, PTPRR, RIC3, DERL1, BEX3, ANP32A, PARD3,
GUCA1B, ZNF713, CDC42, ALOX5AP, MSGN1, ZNF213, DNAJC24, MBTPS2, SMCO1, SLC2A12, TMOD2, SEC22C, MAT2B, TBX4, TRIML1, NEDD4, SENP7, ACSF2, AMIGO2, PPP6R2, VGLL3, DDRGK1, ZFPL1, TRAFD1, UBE2W,
ATF4, NAGPA, ROBO1, CRX, ARFRP1, OGFRL1, HOXA13, TEC, PARP8, SPIRE2, USE1, KEL, CRLF1, POGLUT3, SLC25A25, FAM135B, AP1M1, EIF4B, HMGXB4, MIX23, GRP, MYL4, NRCAM, CILP2, AFG1L,
NAGLU, UNC80, OR6B1, ABCC3, WFDC10A, RARRES2, MAS1, CTBP2, RASSF7, ADA, TMPRSS11F, NIPA2, HOXD8, C14orf93, FAM167B, VPS37C, PBXIP1, MAP3K20, TSEN34, THTPA, ACSS2, TRERF1, C1QC, H2AC8, SGCB,
BTBD9, H2AX, ARPC4, TMEM198, PTMS, MYO7B, BUB3, ZNF597, RASD1, SND1, RALGPS1, NXF1, ZNF500, LATS1, SPTBN4, ABT1, UFL1, CCDC184, ROS1, TBC1D17, TLR5, CISD3, SLC6A14, SFRP1, CHI3L1,
RARRES1, KLC4, CASP8, TXN, CD99L2, BCL11A, ZBED10P, BCS1L, RAB3A, SLC20A2, PSD2, SERINC2, HTRA2, TMEM141, RMI2, PGGT1B, GATM, XPNPEP3, ERBB2, DLGAP4, ALG10B, GSDME, FAIM, OR5L2, GJA1,
SLAMF8, PIM3, LY6E, PALS1, H2BC3, SFRP2, RNF126, ANKRD35, HS3ST2, NELL2, UQCRFS1, SLC6A13, KLHL35, APOL2, FAM161B, SACK1D, HTR1E, ELMOD3, PDE8A, METTL15, TRPV6, BEST1, GGTLC1, IFFO2, FBXW4,
SLC12A3, APC2, HBD, STX6, TMEM200A, HR, IL27RA, FHL5, DAD1, NEIL2, NCOR2, PRPF6, SELENOM, RANBP3, SMC3, JMJD6, APOBEC2, HASPIN, PICK1, MYCBP2, ZBTB18, CCDC126, P3H4, ARHGEF9, LMOD3,
YPEL3, S100A10, ZNF688, SYNGR1, SLC32A1, APOBEC3F, H2BC12, MAZ, NAA10, SKOR2, TMEM17, HDAC3, IPO7, ZNF44, DENND2A, CPLX4, KDM1A, COG3, UBXN10, ARHGEF15, GATA4, PSMD2, MRPL21, USP6, SLC16A12,
CCT6B, TRRAP, CPNE9, RYR1, PLG, KAT7, ACTMAP, NAT9, CIMAP3, TOPORS, SDC1, RPS24, CHD3, LMTK1, RRAS, SMC4, SNX15, CYFIP1, POTEJ, EEF2K, SGPP1, TCP11L1, ERMAP, GJB6, KCNJ16,
FBLN2, C1orf54, NECAB3, AR, SLC39A8, BEST3, CENPI, FOXO1, ARL16, GLMP, VLDLR, PRAMEF1, ZNF354B, CDR2, MMP3, ARHGAP26, TBC1D32, HUNK, CLPSL2, KATNAL2, MACROH2A2, IFRD1, KERA, ARHGEF11, ARMC3,
PARPBP, ADAM33, NTSR2, HIF3A, PLET1, CLRN1, SYT5, HSD17B10, SLC35E1, SLC25A28, HSPBAP1, UBE2V2, SLC30A6, CDKN2C, ZNF320, SNCAIP, STEAP1B, CLTB, TMEM168, TMEM170B, CD226, SUZ12, EDNRB, HNRNPA1L2, BCAT1,
TLCD4, PPAT, PDE4C, CRYBG1, THADA, FAP, FGF13, LRRC8E, ANTXR1, TMEM50B, CCDC33, MORN4, GOLGA7, ERO1A, SLC22A2, GPS2, PIGR, SURF1, OXTR, MLEC, SMTNL2, PPP1R16B, ITGB5, MYL12A, ATOSA,
ZNF641, ANKRD18B, KLC2, OLAH, PPL, XRCC6, PDIK1L, TIMM22, WNT7A, DUSP10, PCSK1, FAM227A, NAA35, BPIFB6, TRPM1, C2CD2L, ZDBF2, RPL37, ASCC1, CEP85, BORCS6, NMU, PPIB, F8A1, C1orf226,
STBD1, RELB, LYZ, LEUTX, TCEAL4, STIM1, PPAN-P2RY11, MANEA, SNORC, LRG1, RPS4X, GAB4, P2RX4, B9D1, NDUFAF4, EBP, SULF1, DERL2, DISP3, DNAJA3, MPDU1, CIAO1, NCAPH2, FES, TYW1,
RASGRP2, GPHRA, RECQL, VPS16, TFG, MRPS10, XRCC5, BEGAIN, ZNF398, ANKRD28, MCUR1, KHDRBS2, KRT33B, RPP38, PKP2, GSR, CLSTN3, SPOCK2, PIH1D1, ZNF768, FCAR, GJD2, PRSS57, POLR2B, CMTM1,
GOLM2, SNAP29, MSRB1, MTERF2, B4GALT6, ST8SIA6, MAGEE1, SYPL2, PRSS55, ATG4C, MYO1F, CLPTM1L, KMT5B, ADAM8, MACROD2, TWF2, LY96, H1-0, PREPL, LAMC2, TUB, NRSN1, NNMT, C1orf220, C9JYP6,
AKNA, AOC3, ZNF71, SLC25A1, RNASE2, MAPK6, VPS13B, SERPINB1, TTC7A, HYAL1, EML6, MT-ND6, ADH1B, COMT, CLC, POGK, SAMD3, ZNF446, RPS20, SLC9A9, EVX2, PLA2G6, ZFYVE1, CDK5RAP2, YA011,
C1orf115, AKIP1, TSPAN3, PTP4A3, TPM4, EXOC3L4, ADCY2, MICALL1, CFAP144, EDF1, NR2F1, CCDC82, ARNT, CHPF2, SMUG1, ZNF589, BIN2, WDR81, DNAH2, HIKESHI, IL12RB2, VIM, NYAP2, PRKAA2, FOXO4,
TMEM45A, ATP6V1D, KIF14, ITFG2, PRPS1L1, CLEC4E, CLEC1A, GDNF, ZSCAN5B, STRC, KCNQ1, ZHX2, CREBL2, GPN1, H2BC14, TOX4, ITIH1, GPR156, JPH2, SLC10A7, C9orf163, HECTD1, NDC1, RSPH4A, SLC26A4,
RPL38, SLC66A1LP, RIT1, HDAC1, PABIR2, KIF18B, GPSM2, CCDC121, SIPA1L2, ZNF658, PUS7, R3HCC1, STXBP6, NOVA2, RAB3C, RABL2A, ASRGL1, BRMS1, ASTL, ACTA2, RRP1, LBP, NID2, RFC1, TMEM167A,
DDTL, FCGR1A, PLOD2, RAET1E, OR2M4, CLEC4A, SLCO5A1, PRICKLE2, VEZF1, SLC71A1, TTC31, ETFDH, FBXO25, BTG1, MAGEB1, CDH24, DEFB129, DYRK1A, ZMIZ1, CALML5, TSPAN15, TXNDC17, TMEM181, RBM41, MVP,
CLEC16A, NEK1, TBX3, LLGL2, SLC7A6OS, KLC3, MCOLN2, PNMA6A, PTTG1, NIPSNAP3B, CDKN3, TCP1, NT5C, CCDC68, GOLGA6L1, CCDC142, TBC1D9, WWP2, FGFR3, CA1, MTBP, MS4A8, CLEC2B, IL40, PGR,
LYPD1, MAP10, ZSWIM7, OR2A7, WDR31, FZD4, PROCR, ZNF419, RNF215, RNF217, RBM38, CCR6, AMZ1, MTMR12, HSPA5, SH3D19, HS3ST6, TMED5, EDAR, RPL39, RUFY3, MRM1, BRPF1, GNG2, TPGS1,
STMN1, CCPG1, MPHOSPH9, SLC25A16, IL1RAP, HTR4, IVD, TBPL2, PFKL, RANBP10, HNRNPC, ATXN7L1, C2CD4B, ATP11B, F2Z353, AKR1C8, TP53, AAK1, IP6K3, SLC8A3, SEMA4B, C1orf122, MINDY2, CALHM3, MMS19,
LAX1, TRIP6, CTSD, MYH2, ANKRD13C, CDS1, SLC66A3, OGT, TPM1, ZNF577, KIRREL1, KCNE3, SUMO3, TAF4, GREB1, SLC15A1, SHROOM4, ATRNL1, SFN, MRPL45, IRX6, URI1, DNAJC15, FAHD2A, PCBP1,
ST8SIA4, CRBN, TC2N, NCKIPSD, AP3D1, DPP8, PLA2G2A, ZZZ3, FOXRED2, LILRB2, MAGED1, KIAA2013, B3GAT2, RPL22L1, HOXB3, MCFD2, OLFML2A, FAM20A, MT-ND1, IMMT, DBF4B, ZNF80, TRAIP, GAL3ST2, MSC,
ZNF442, CALHM6, ADCY1, SLC43A3, SLC46A1, CAPN10, LPCAT4, PPP1R35, CD244, ASXL2, SERPINB7, C4orf46, HPS1, OPALIN, HBB, MTRF1, CARM1, E4F1, D6RB28, SLITRK4, QRFP, FAM161A, CACNA1C, IGF2BP3, PLPP5,
NT5C3A, ZBTB38, GOLGA6L9, PPOX, EPSTI1, KIAA1958, ATP1A1, DDX28, RGPD8, ATN1, HTRA3, STOML3, HACE1, DEUP1, LHB, DOLK, WDR83OS, ZKSCAN5, ZBTB41, REEP2, CFAP251, LITAF, SOX2, LEPROTL1, NTRK3,
RHBDD1, BRAP, PON2, DAAM1, UTP25, SYP, GUCY1A1, SSR1, MRPL54, HNRNPK, SORBS1, BRD7, RHOH, NLN, GALNT2, SMAD5, NLGN3, TMEM37, STX18, PLA2G5, WDR41, PIGB, SDC2, SHQ1, LATS2,
ALG8, CCNO, JMJD4, ABCD2, OR2W3, I3L0H9, SMIM10, PAH, POLR3A, IL31, WDR74, TRIM29, SLC23A2, GPR83, PDIA4, HOXA3, ZSCAN23, TRIAP1, SRGAP3, TCTN2, CYTH1, TRNT1, MRPS6, AP3S2, STAT2,
COPA, CSTF2T, PNLDC1, EID2B, CNOT9, PDP2, SH3BP5, LGALS3BP, DCPH1, PDGFRA, PUSL1, OAS3, FGD3, TCTA, PPP1R1B, SMARCD3, IL13RA2, OR5A2, SP8, SMC2, ADGRG1, STX12, FRMD4B, SERPINB5, BEND7,
OR4K15, ADAMTS20, HLA-DMA, DSEL, MON2, ITGA2, DOK1, TGM5, CLIP1, EIF2B4, SH3PXD2A, GPR137B, RMP64, DAAM2, ANKRD18A, TSPAN11, ZFYVE28, PACS1, DNMT3L, TMCC3, GPC4, USP5, ADISSP, LHFPL2, OAT,
GNAO1, SACK1H, CABP4, DEFB119, MYMK, ELOA, ZNF670, ADCY8, PRPF38A, PLPP7, UBE2V1, PRPH, ZNF830, THOP1, PGK1, COQ6, CAV1, ARSG, GTF2I, A2M, F10, UBE2M, BTF3, RFPL3S, RIMBP3,
DUSP6, NAE1, SMYD1, IDI1, TMEM171, NRDE2, NUP35, TBC1D1, MOB4, HAUS7, CTNNBIP1, ATP1B3, NAA60, ARL3, RFNG, CIMAP2, GGT1, RAD54L, HEATR5A, TSHZ3, PSD4, PLIN5, MEIOC, NUP37, TOMM5,
ELOB, NOL9, AMTN, PARP11, RAMAC, KDM5D, LINC01599, HROB, RFLNA, SRRM1, NFIA, PIAS4, EHD2, ARIH2OS, SERPINB8, IL33, CDK2AP1, THUMPD2, PPEF2, N4BP2L2, CPN1, SNX11, GTSF1, MRPL1, AGPAT4,
ZNF787, FUS, CD300C, UBE2C, ARSA, ACVR1B, ADAMTS13, PSMG3, TBX18, CPTP, GNAZ, RILP, CTSV, ORC4, ADPRH, FCRLA, A4D251, CFAP299, SCAMP5, PNMA2, DCAF8L1, SMARCD2, SNX4, SELENOF, AMPD1,
FAM227B, PGCKA1, LPP, CCDC27, SLC35D2, MPHOSPH6, RBM20, OS9, HOXA7, NLRP5, FER, F3, IRF2BPL, OSBPL2, PDLIM4, DKFZP667F0711, AHCYL2, CDC26, EIF2B2, DOCK4, TSHR, C21orf58, ALKBH3, CTDSPL, ASPH,
JAKMIP3, CCDC78, PTPRC, LYPLA1, TP53INP2, SAAL1, PRICKLE3, KMT5A, PI3, IFT172, TRPA1, PAK5, ACCS, NNT, FASN, ZC3H14, CUL3, TARBP2, EIF3L, TJAP1, PPP1R3F, PRKAB2, TSGA10, NSD3, PRRC1,
SMAD1, TUBGCP3, FERMT2, SACK1C, DARS2, MRPL27, CHMP7, GPATCH2, NT5DC3, FBXO6, TGFB1I1, OTUB1, VMA12, NOPCHAP1, ADRA1D, EBNA1BP2, REEP5, ZFAND2A, PCDH18, SIGMAR1, RHOJ, APBA3, NFAM1, SOAT1, YTHDC2,
KRABD1, RNF34, SDC4, FBXL16, IFT74, H7BYB4, RFC2, RHOU, F8VRJ9, SMYD5, CAMKK2, RILPL2, ABCD3, PRDX2, POPDC3, GLCCI1, DENND4C, GFI1, POTEG, PROSER2, DDX55, GNE, NIPAL3, LNP1, CTSA,
FRG2C, FUOM, DOK2, PI16, ABITRAM, SYCE1L, STMN2, CNTFR, PDE6B, OPHN1, MYLK3, KALRN, ZBTB1, RCC1, PGBD2, DYNC2LI1, MYG1, SLC29A2, LRRC1, H2BC18, RIOK1, TOP1, CALCOCO1, TENM2, TNRC6B,
ZNF142, IL13, CYP2U1, LARGE2, BLOC1S1, NFIL3, LRFN5, CCDC198, FAT2, HARS1, RNF121, SEPHS2, SMAD9, APLF, PRKCH, LNX1, SLC43A1, FAM177A1, BPIFB1, SLC16A4, VEGFA, NFE2, PCNX4, PMAIP1, BCDIN3D,
OR1S1, GATA1, TMEM255B, DNMT1, TRIM65, FRG1, ZFP1, LMBR1L, CAMSAP3, PIK3CD, NDUFS2, PRRT4, C10orf120, GNG5, ASB2, STARD9, SUPT5H, C2orf69, ULK2, PRELID3A, NCF4, METTL5, ZDHHC11B, TREML4, PEX12,
PHYHD1, ZBTB33, TBC1D2B, MAPK13, LCA5L, CFAP90, MBTD1, TIMM8B, LAMP1, FSTL4, NPHP1, RNASE6, RRM2, PRAF2, SCAF11, MAPT, CHLSN, GOLPH3, KHDRBS1, ARL13B, COL11A1, ERMARD, RNPEP, RFC4, CSNK1D,
MKRN1, CTTNBP2NL, EBF4, GATB, ACHE, MRPS9, DICER1, NXPE1, PXN, CAAP1, POLR3E, SBDS, DPH2, HMGA2, DOT1L, ERCC5, QTMAN, ZNF813, HEPH, OAS2, ATG4A, JAML, CDR2L, ENTPD2, ATP6V0B,
LGALSL, ATF7IP, SERPINB10, GPHN, METTL27, KLHL31, DYNLT2B, ZNF321P, CPT1B, ABCC10, PRSS50, MMP8, SIPA1L1, CEP41, ZNF746, MALSU1, RITA1, QARS, CCT3, GTF3C3, COPS6, MYO5C, CAPZB, LAT, PSMB3,
BTN3A2, BRWD1, KLHL5, GFPT1, CYTH3, CNNM1, SLC7A1, CYP3A5, STXBP1, RAB36, EIF2S1, USP25, ITPR1, CPEB2, LIMCH1, RBM7, DDHD1, CAPN14, DRAM1, CXCL8, GMPPB, PSMC3, UMOD, SNX6, ART3,
YU007, SERPINA6, BCL2L11, CASP9, GSC2, ITGA6, COPS2, HVCN1, CDK1, NALF1, KLF5, SACK1B, FGF19, PCOLCE, CKAP4, CHMP3, UBA1, CDK15, AMN, CCDC190, LMF2, CCDC3, FANCD2, EIF1, SGCZ,
NCEH1, GAS7, B4E3T3, PPP2R1B, GLT1D1, TUBA1B, LINC02868, KDR, RSPO1, SNRPD3, PROS1, DBN1, NIT2, ZNF587, THEMIS, MTM1, CEACAM4, ZSWIM1, COPS7A, TMA16, JOSD2, DIP2B, MRPS33, SMC1B, MEIS3,
SLC7A14, CFB, ZNF24, ZNF184, DLX1, RRM2B, SLC6A5, WNK1, ENOPH1, PIERCE1, SAPCD2, TTC4, DNASE1L2, CHD8, ZNF785, MAP2K1, RPS23, KCNC4, NFE2L1, MRTO4, ZMPSTE24, LOXL3, MAP3K2, MAPK3, KRT72,
CDH2, PDHA1, GALNT12, SF3A1, GTPBP6, GMEB2, SPDYE3, S100A14, GOLGA4, EOLA1, MEGF9, CDH17, PPIG, ZNF134, REC8, FXYD2, RHBDL1, RPRD2, PTK2B, DUSP19, SPTSSB, GRN, USP18, CMTR2, LPXN,
TBC1D4, LZTR1, OBSL1, SERTAD4, NEK10, MNMIP1, BARX2, ZNF672, LINC01558, GAK, TMX3, LACTB, FBXO2, F2, SZRD1, TP53INP1, FAM221B, UBE2U, MFRP, CNOT1, H1-4, NEK11, LRP8, RAB3IP, DCP2,
S100A8, RGPD5, NEMP1, ZP4, FBXO21, EGR2, RPRM, ARL6, C17orf100, SGPL1, NECTIN1, NAV3, FASTKD5, RPS15, LBX1, APOL5, EXD3, F7, CLASP2, IL4R, HNRNPA0, PROSER1, KCNG2, ZNF85, UHRF2,
ZNF470, EXOC1, YIPF6, GPR176, PLGLB1, ODR4, STON2, LRRN2, KRT73, RRAGA, PKD1, KRTAP24-1, SPRY4, S100A13, MAT1A, PLAC8, PDLIM2, FSTL5, ATPAF1, HLA-DQA2, CCNY, XPNPEP1, GABRP, ARCN1, HMBS,
UQCRC2, DIAPH2, INPP4B, IKZF4, SPRTN, MGP, EMD, AASDH, HTRA4, C3orf62, TIPRL, ANGPTL6, KRT18, IL18RAP, DHRS7, C1GALT1, CTNNA1, OR8S1, CEP76, CXCL14, NME8, ATXN3L, SLC39A6, MXRA7, SYNGR3,
PRKG1, GUCD1, SSNA1, ANXA11, ADAM10, PSPN, GNB4, BRCC3, SFT2D1, PRKAR2B, TRIM3, SRRT, LAMA5, CCDC93, THAP10, ARC, PPP6R1, TMEM102, P2RX1, PPTC7, SUCLG1, NDRG2, RAB11B, SF3B1, TCEAL1,
CRTC1, MPZL2, CDC42SE1, CARD6, INTS1, EPHB1, SLC44A2, NELFCD, RPGRIP1L, FBXO22, WDR55, AKR1C3, LAGE3, RPS27, PPWD1, ASPHD1, IDH3A, LIG3, GABARAPL2, RBBP4, TRIM16L, KBTBD8, USP42, PAK1, RTL4,
UNC93B1, CHD7, RDH10, IFI44L, ASF1A, TMEM243, RPLP0, RAB3IL1, POMK, RPS25, PITPNM1, FLYWCH2, ADGRB1, MMP14, ADCY10, PHACTR4, RPS6KA5, C9J1J8, LACTB2, CFAP418, PIGX, SPANXB1, ENDOG, EIF3I, TMEM41B,
BTN2A1, SRPK2, EIF3M, ATG13, ATP11C, SP1, TGFBR2, RANBP1, BLTP3A, ELAVL2, RIMBP3C, BCAS2, COX7A1, TMTC1, SPATA9, RASL12, MTHFS, PLEKHB2, COPE, MYOZ2, IQGAP3, ZC3H11A, CDK2AP2, SYBU, RBM12,
COPS9, AGFG2, LCN12, ZNF7, ZNF248, OSGEPL1, TM9SF4, UBR1, UBA5, MAN1C1, GDI1, USP35, ITGB1BP2, NUDT7, PRPF4, SCARB2, UCK1, DNTTIP1, RPL7, RIC8A, DTX3, USP17L20, C7orf25, TGM4, SERINC5,
NDE1, XRCC2, ARHGAP12, IL1RAPL1, STX10, RETREG2, RAB5C, ZNF420, C9orf78, CXCL2, INPP5B, MRPL17, ZNF711, STX3, SRSF6, BBOX1, UHMK1, D6RHG8, HOXA5, UCP2, SUCLG2, GAPDHS, KRTAP23-1, CHN1, CHRNA2,
SURF6, OR13C3, KRABD3, SOAT2, GALNT14, GPX5, PARVG, PPP1R13B, MRPL11, SLC25A19, SCNN1A, ACOT7, THEM6, TXLNG, FTO, RSPRY1, UST, CKMT1A, PRKAG3, OXCT2, PPP1R15B, ZCCHC14, YS003, PANK4, TEX30,
EMP2, FBXL17, TMEM11, CARD8, HPF1, B4DNW2, PUM2, PRKAR1B, ACTN4, SNX12, CHMP5, SLC39A2, NPY, MT1M, GCLM, CLHC1, OAS1, PCBD1, ECPAS, MTCH1, CA2, PARP2, KDM5C, WRN, NECTIN4,
SNX25, SSC5D, BOD1L1, SANBR, CORIN, MZT2A, AIDA, RBM12B, GCOM1, PHC1, ANTXR2, PSD3, RGCC, WSB1, HEXA, TOM1L1, MIDN, OR51T1, C5orf46, ID2, FBXO41, PPM1H, CD58, HADHA, TAGLN2,
PICALM, FBXL4, RNASEH2C, CHKA, TRAK2, RLF, RRAGD, PACS2, WDR45, ANGPT1, DEF6, PLAAT1, RIMOC1, ITLN2, CHST1, TBC1D10B, PRAMEF8, FGFRL1, UQCC5, CHD6, CNTROB, CLCC1, MAP3K6, SPR, NRBP1,
FBLN5, CCSAP, C4BPA, ZNF774, IRAK1BP1, OOSP1, SPATA20, DEFA6, METTL3, TRIM28, KIF13B, SLC40A1, SLC12A4, YJU2, ZNF233, RNF38, IGSF1, C2orf76, C9orf43, FAM107B, ZNF326, RANGRF, GET4, EHD3
